arthrogryposis multiplex congenita-5
Caenorhabditis elegans, Alliance of Genome Resources disease annotations

An arthrogryposis multiplex congenita that has material basis in homozygous or compound heterozygous mutation in the TOR1A gene on chromosome 9q34.

Identifier: DOID:0080981
Synonyms: AMC5
Parent terms: is a arthrogryposis multiplex congenita
Evidence codes: IEA electronic annotation

Associated genes (3):
- ooc-5 (Torsin-like protein): implicated via orthology, IEA based on TOR1A (Hsa)
- tor-1 (Torsin): implicated via orthology, IEA based on TOR1A (Hsa)
- tor-2 (Torsin): implicated via orthology, IEA based on TOR1A (Hsa)
